Organism: Escherichia coli K-12
Source: Gene Ontology annotations
Aspect: molecular function
Evidence codes: EXP inferred from experiment; IDA direct assay; IEA electronic annotation

Genes annotated directly (1):
- maa: enables, EXP PMID:12731863; IDA PMID:1856235; IEA

GO term: maltose O-acetyltransferase activity
Catalysis of the reaction: acetyl-CoA + maltose = CoA + acetyl-maltose.
Identifier: GO:0008925
Parent terms: is a O-acetyltransferase activity
